Organism: Homo sapiens
Source: miEAA, miRPathDB GO Biological process mature

microRNAs (2):
- hsa-miR-4325
- hsa-miR-92a-3p

microRNA set: cellular chloride ion homeostasis
